# filopodium tip

Organism: Dictyostelium discoideum
Source: Gene Ontology annotations
Aspect: cellular component
Evidence codes: IC inferred by curator; IDA direct assay; IEA electronic annotation

The end of a filopodium distal to the body of the cell.

Genes annotated directly (13):
- paxB (hypothetical protein): located in, IDA PMID:18349074
- forE (actin binding protein): part of, IDA PMID:30808751
- napA (component of SCAR regulatory complex): part of, IC PMID:22891261
- pirA (component of SCAR regulatory complex): part of, IC PMID:22891261
- abiA (component of SCAR regulatory complex): part of, IC PMID:22891261
- DDB_G0274805 (SH3 domain-containing protein): located in, IDA PMID:24463811
- calB (calmodulin-like protein): located in, IDA PMID:40043952
- hspc300 (component of SCAR regulatory complex): located in, IDA PMID:22891261
- scrA (hypothetical protein): located in, IC PMID:22891261; IEA
- forH (actin binding protein): part of, IDA PMID:30808751
- vasP (vasodilator-stimulated phosphoprotein): located in, IDA PMID:20191567
- talA (hypothetical protein): located in, IDA PMID:18349074; IDA (existence overlaps cellular response to ATP) PMID:7698984
- myoI (class VII unconventional myosin): part of, IDA PMID:27911821

Identifier: GO:0032433
Parent terms: is a cellular anatomical structure; part of filopodium
